# zeta DNA polymerase complex

Organism: Candida albicans SC5314
Source: Gene Ontology annotations
Aspect: cellular component
Evidence codes: IBA biological aspect of ancestor

A heterodimeric DNA polymerase complex that catalyzes error-prone DNA synthesis in contexts such as translesion synthesis and double-stranded break repair. First characterized in Saccharomyces, in which the subunits are Rev3p and Rev7p; a third protein, Rev1p, is often associated with the polymerase dimer.

Genes annotated directly (2):
- CAALFM_C209480WA (uncharacterized protein): part of, IBA
- REV3 (Rev3p): part of, IBA

Identifier: GO:0016035
Parent terms: is a DNA polymerase complex
